GO term: GMP synthase (glutamine-hydrolyzing) activity
Species: Candidozyma auris
Database: Gene Ontology annotations
Description: Catalysis of the reaction: ATP + XMP + L-glutamine + H2O = AMP + diphosphate + GMP + L-glutamate + 2H+.
Identifier: GO:0003922
Parent terms: is a carbon-nitrogen ligase activity, with glutamine as amido-N-donor
Aspect: molecular function
Evidence codes: IEA electronic annotation

Genes annotated directly (2):
- B9J08_002078: enables, IEA
- CJI97_005609: enables, IEA
